Antithrombin-III (ATIII)
Therapeutic Target Database, successful target

Gene: SERPINC1
Synonyms: SERPINC1; ATIII; AT3
Class: Serpin protein
Function: Most important serine protease inhibitorin plasma that regulates the blood coagulation cascade. At-iii inhibits thrombin as well as factors ixa, xa and xia. Its inhibitory activity is greatly enhanced in the presence of heparin.

Drugs by highest clinical status
Approved: Ardeparin (modulator); Heparin Calcium (modulator); Sulodexide (activator); Heparin Sodium (modulator)
Phase 3: Unfractionated heparin (modulator); Heparin low molecular weight (modulator); KW-3357 (modulator)
Phase 2: O-desulfated heparin (modulator); M118 (inhibitor); PMX-60056 (antagonist)
Phase 1: MER-102 (inhibitor); RO-14 (modulator); OPK-0018 (antagonist)
Discontinued in Phase 3: Deligoparin sodium (modulator)
Investigative: Heparin Pentasaccharide (inhibitor); Org-36764 (modulator); LHD-4 (modulator); PNU-87663 (modulator); N-Formylmethionine (inhibitor); Alpha-D-Mannose (inhibitor)
